# tyrosyl-RNA phosphodiesterase activity

Organism: Canis lupus familiaris
Source: Gene Ontology annotations
Aspect: molecular function
Evidence codes: IEA electronic annotation

Catalysis of the hydrolysis of a 5' tyrosyl-RNA phosphodiester bond between a protein and RNA. In picornaviruses, this covalent bond connects VPg, a viral-encoded protein essential for RNA replication, to the 5' end of all nascent picornavirus genomes; it is cleaved from viral RNA prior to its engaging in protein synthesis.

Genes annotated directly (1):
- TDP2 (tyrosyl-DNA phosphodiesterase 2): enables, IEA

Identifier: GO:0036317
Synonyms: unlinkase activity; uridylylpolynucleotide-(5' P->O)- tyrosine phosphodiesterase activity; VPg unlinkase activity; Y-pUpN PDE activity
Parent terms: is a phosphoric diester hydrolase activity; is a catalytic activity, acting on RNA
